# dilated cardiomyopathy 1S

Organism: Drosophila melanogaster
Source: Alliance of Genome Resources disease annotations
Evidence codes: IEA electronic annotation

A dilated cardiomyopathy that has material basis in mutation in the MYH7 gene on chromosome 14q12.

Associated genes (1):
- Mhc (Myosin heavy chain): implicated, CEA (Mhc<10>|P{Mhc.S531P}unspecified) PMID:34081531; CEA (Mhc<10>|M{Act88F-Mhc.IFI.S531P}unspecified) PMID:34081531 | implicated via orthology, IEA based on MYH7 (Hsa)

Identifier: DOID:0110454
Synonyms: CMD1S
Parent terms: is a autosomal dominant disease; is a left ventricular noncompaction; is a dilated cardiomyopathy
